fatty acid amide hydrolase activity
Caenorhabditis elegans, Gene Ontology annotations

Catalysis of the hydrolysis of a fatty acid amide to yield a fatty acid.

Identifier: GO:0017064
Parent terms: is a hydrolase activity, acting on carbon-nitrogen (but not peptide) bonds, in linear amides
Aspect: molecular function
Evidence codes: EXP inferred from experiment; IBA biological aspect of ancestor; IEA electronic annotation; ISS sequence or structural similarity

Genes annotated directly (9):
- Y55D5A.3 (N-acylethanolamine-hydrolyzing acid amidase subunit beta): enables, IEA; ISS
- faah-4 (Monoglyceride lipase faah-4): enables, EXP PMID:30911178; IEA; IBA
- faah-1 (Fatty acid amide hydrolase 1): enables, IEA; IBA
- faah-6 (Amidase domain-containing protein): enables, IBA
- asah-2 (putative acid ceramidase): enables, IEA
- faah-3 (Amidase domain-containing protein): enables, IBA
- faah-5 (Amidase domain-containing protein): enables, IBA
- asah-1 (Acid ceramidase subunit beta): enables, IEA
- faah-2 (fatty acid amide hydrolase): enables, IEA; IBA
